# Lung V2 (HLCA)-ann Level 4-Interstitial Macrophages

Organism: Homo sapiens
Source: Enrichr library Azimuth 2023
Set type: marker genes of a cell type
Resource: https://azimuth.hubmapconsortium.org/

Genes (9):
AIF1, CD163, CD68, CTSL, EMP3, FCER1G, LAPTM5, LGALS1, TYROBP
